Organism: Homo sapiens
Source: miEAA, miRPathDB Reactome mature

microRNAs (18):
- hsa-miR-4291
- hsa-miR-6765-5p
- hsa-miR-1911-3p
- hsa-miR-6753-5p
- hsa-miR-1304-5p
- hsa-miR-4289
- hsa-miR-145-5p
- hsa-miR-214-3p
- hsa-miR-148a-3p
- hsa-miR-503-5p
- hsa-miR-212-3p
- hsa-miR-125a-5p
- hsa-miR-296-3p
- hsa-miR-29a-3p
- hsa-miR-98-5p
- hsa-miR-29c-3p
- hsa-miR-222-3p
- hsa-let-7i-5p

microRNA set: TFAP2 (AP-2) family regulates transcription of cell cycle factors
